Relations of Homo sapiens TBC1D3K in curated interaction databases, through Pathway Commons

TBC1D3K interacts with CLIC3 (BioGRID) [PMID 32296183]; ZRANB1 (BioGRID) [PMID 32296183].